Organism: Drosophila melanogaster
Source: Gene Ontology annotations
Aspect: biological process
Evidence codes: IBA biological aspect of ancestor; IC inferred by curator; IEA electronic annotation; ISS sequence or structural similarity

Genes annotated directly (5):
- Gmppa: involved in, ISS
- Mpi (Mannose phosphate isomerase): involved in, IEA; ISS; IBA
- Gmppb: involved in, IEA; ISS; IBA
- Hex-A (Hexokinase A): involved in, IC
- Pmm2 (Phosphomannomutase type 2): involved in, IEA; ISS

GO term: GDP-mannose biosynthetic process
The chemical reactions and pathways resulting in the formation of GDP-mannose, a substance composed of mannose in glycosidic linkage with guanosine diphosphate.
Identifier: GO:0009298
Synonyms: GDP-mannose anabolism; GDP-mannose biosynthesis; GDP-mannose formation; GDP-mannose synthesis
Parent terms: is a nucleotide-sugar biosynthetic process; is a GDP-mannose metabolic process
